Organism: Mus musculus
Source: MSigDB 2026.2.Mm, Mammalian Phenotype Ontology

Members (51):
Dclre1c Cux1 Atm Abl1 Cdk6 Socs1 Ets1 Bmi1 AA467197 Ttc7 Zfp36 Foxp3 Abcc10 Atg5 Wwox Gnas Lrfn2 Prss16 Trex1 Fas Ncaph2 Rps27l Lrrc8a Dnajc11 Il2rg
Rrm2b Foxn1 Hivep2 Ctsl Alpl Pole4 Atcay Jak3 Sgpl1 Abcc4 Ccr7 Arid5b Ten1 Bcl11b Tcf7 Prkdc Rfx5 Lama2 Csf1 Twist2 Cd247 Ryr2 Fads2 Hr Ikzf1
Asl

Gene list: MP_ABNORMAL_THYMUS_CORTEX_MORPHOLOGY
any structural anomaly of the outer part of a thymus lobule that surrounds the medulla and is composed of closely packed lymphocytes
Exact source: MP:0002371
